GO term: myosin II heavy chain binding
Species: Dictyostelium discoideum
Database: Gene Ontology annotations
Description: Binding to a heavy chain of a myosin II complex.
Identifier: GO:0032038
Parent terms: is a myosin heavy chain binding; is a myosin II binding
Aspect: molecular function
Evidence codes: IPI physical interaction

Genes annotated directly (1):
- fttB (hypothetical protein): enables, IPI with mhcA PMID:20951045
